# pigment dispersion syndrome

Organism: Mus musculus
Source: Rat Genome Database disease ontology annotations
Evidence codes: IAGP association of genotype and phenotype

An eye disease characterized by slit-like depigmented areas of the iris with up to 50% of patients going on to develop glaucoma.

Genes annotated directly (2):
- Col18a1 (collagen, type XVIII, alpha 1): IAGP from MouseDO
- Gpnmb (glycoprotein (transmembrane) nmb): IAGP from MouseDO

Identifier: DOID:0060680
Synonyms: glaucoma-related pigment dispersion syndrome; GPDS1; PDS; pigment-dispersion type glaucoma
Parent terms: is a open-angle glaucoma; is a syndrome
